# resistance to chemicals: decreased (antimycin A | hydrogen peroxide)

Organism: Saccharomyces cerevisiae S288C
Source: Saccharomyces Genome Database phenotype annotations

Genes whose perturbation gives this phenotype (1):
- TSA1 (thioredoxin peroxidase TSA1): null, classical genetics PMID:16463173

Parent terms: is a resistance to chemicals: decreased
